Organism: Drosophila melanogaster
Source: Gene Ontology annotations
Aspect: cellular component
Evidence codes: IBA biological aspect of ancestor; IEA electronic annotation

Genes annotated directly (7):
- Lztr1 (Leucine zipper like transcription regulator 1): is active in, IBA
- Nhe3 (Na[+]/H[+] hydrogen exchanger 3): located in, IEA
- nuf (nuclear fallout): is active in, IBA | located in, IEA
- Past1 (Putative Achaete Scute Target 1): is active in, IBA
- Rab11 (Rab11): located in, IEA
- Rap2l (Ras-associated protein 2-like): located in, IEA
- Scamp (scamp): is active in, IBA

GO term: recycling endosome membrane
The lipid bilayer surrounding a recycling endosome.
Identifier: GO:0055038
Parent terms: is a endosome membrane; part of recycling endosome
